microRNA set: Metabolic pathway of LDL HDL and TG including diseases
Species: Homo sapiens
Database: miEAA, miRPathDB WikiPathways mature

microRNAs (2):
hsa-miR-133a-3p, hsa-miR-199a-5p
